Set: TG(20:4(8Z,11Z,14Z,17Z)/18:1(11Z)/o-18:0)
Species: Homo sapiens
Database: Harmonizome dataset HMDB Metabolites of Enzymes
Link: http://www.hmdb.ca/metabolites/HMDB55585
Set type: metabolite
Association: protein-metabolite associations by manual literature curation
Measurement: association by literature curation

Genes (34):
- APOA1 (apolipoprotein A1)
- APOA4 (apolipoprotein A4)
- APOA5 (apolipoprotein A5)
- APOB (apolipoprotein B)
- APOC3 (apolipoprotein C3)
- APOE (apolipoprotein E)
- CD36 (CD36 molecule (CD36 blood group))
- CEL (carboxyl ester lipase)
- CES1 (carboxylesterase 1)
- CETP (cholesteryl ester transfer protein)
- CPT1A (carnitine palmitoyltransferase 1A)
- CPT1B (carnitine palmitoyltransferase 1B)
- CPT2 (carnitine palmitoyltransferase 2)
- DGAT1 (diacylglycerol O-acyltransferase 1)
- DGAT2 (diacylglycerol O-acyltransferase 2)
- LIPA (lipase A, lysosomal acid type)
- LIPC (lipase C, hepatic type)
- LIPE (lipase E, hormone sensitive type)
- LIPF (lipase F, gastric type)
- LIPG (lipase G, endothelial type)
- LPL (lipoprotein lipase)
- MGLL (monoglyceride lipase)
- MOGAT1 (monoacylglycerol O-acyltransferase 1)
- MOGAT2 (monoacylglycerol O-acyltransferase 2)
- MOGAT3 (monoacylglycerol O-acyltransferase 3)
- MTTP (microsomal triglyceride transfer protein)
- P4HB (prolyl 4-hydroxylase subunit beta)
- PLB1 (phospholipase B1)
- PNLIP (pancreatic lipase)
- PNLIPRP1 (pancreatic lipase related protein 1)
- PNLIPRP2 (pancreatic lipase related protein 2 (gene/pseudogene))
- PNPLA3 (patatin like domain 3, 1-acylglycerol-3-phosphate O-acyltransferase)
- PNPLA4 (patatin like domain 4, phospholipase and triacylglycerol lipase)
- SLC27A1 (solute carrier family 27 member 1)
